Organism: Mus musculus
Source: MSigDB 2026.2.Mm, Mammalian Phenotype Ontology

Members (16):
- Col2a1 (collagen, type II, alpha 1)
- Comp (cartilage oligomeric matrix protein)
- Fgfr3 (fibroblast growth factor receptor 3)
- Gpc6 (glypican 6)
- Hspg2 (perlecan (heparan sulfate proteoglycan 2))
- Ihh (Indian hedgehog)
- Kdm6b (KDM1 lysine (K)-specific demethylase 6B)
- Matn3 (matrilin 3)
- Nudt7 (nudix hydrolase 7)
- Pbx1 (pre B cell leukemia homeobox 1)
- Pthlh (parathyroid hormone-like peptide)
- Scube2 (signal peptide, CUB domain, EGF-like 2)
- Shh (sonic hedgehog signaling molecule)
- Sostdc1 (sclerostin domain containing 1)
- Tns3 (tensin 3)
- Wdr4 (WD repeat domain 4)

Gene set: MP_DECREASED_CHONDROCYTE_PROLIFERATION
decreased amount of multiplication or reproduction of chondrocytes by cell division, resulting in the reduction of their population
Exact source: MP:0014101
